# bundle of His cell action potential

Organism: Bos taurus
Source: Gene Ontology annotations
Aspect: biological process
Evidence codes: IEA electronic annotation

An action potential that occurs in a bundle of His cell.

Genes annotated directly (2):
- SCN10A (sodium voltage-gated channel alpha subunit 10): involved in, IEA
- SCN5A (sodium voltage-gated channel alpha subunit 5): involved in, IEA

Further genes annotated to more specific terms (3):
- CACNA2D1 (calcium voltage-gated channel auxiliary subunit alpha2delta 1)
- KCNA5 (potassium voltage-gated channel subfamily A member 5)
- TRPM4 (transient receptor potential cation channel subfamily M member 4)

Identifier: GO:0086043
Synonyms: bundle of His cardiac muscle cell action potential
Parent terms: is a cardiac muscle cell action potential; part of bundle of His cell to Purkinje myocyte signaling
Child terms with annotated genes: membrane depolarization during bundle of His cell action potential (3); membrane repolarization during bundle of His cell action potential (1)
